Bromadol
Homo sapiens, Probes & Drugs

Targets (4):
- OPRD1 (opioid receptor delta 1): cellular pActivity 9.1
- OPRL1 (opioid related nociceptin receptor 1): cellular pActivity 7.94
- OPRM1 (opioid receptor mu 1): cellular pActivity 9.06
- OPRK1 (opioid receptor kappa 1): cellular pActivity 8.44
